Organism: Bos taurus
Source: Gene Ontology annotations
Aspect: molecular function
Evidence codes: IEA electronic annotation; ISS sequence or structural similarity

Genes annotated directly (1):
- THUMPD2 (THUMP domain containing 2): enables, ISS; IEA

GO term: U6 snRNA (guanine-N(2))-methyltransferase activity
Catalysis of the reaction: guanosine in U6 snRNA + S-adenosyl-L-methionine = H+ + N(2)-methylguanosine in U6 snRNA + S-adenosyl-L-homocysteine.
Identifier: GO:0160230
Parent terms: is a snRNA methyltransferase activity
